GO term: protein targeting
Species: Arabidopsis thaliana
Database: Gene Ontology annotations
Description: The process of targeting specific proteins to particular regions of the cell, typically membrane-bounded subcellular organelles. Usually requires an organelle specific protein sequence motif.
Identifier: GO:0006605
Parent terms: is a establishment of protein localization
Child terms with annotated genes: protein targeting to membrane (66); protein targeting to vacuole (35); protein targeting to peroxisome (6); protein targeting to chloroplast (21); protein targeting to ER (36)
Aspect: biological process
Evidence codes: IBA biological aspect of ancestor; IDA direct assay; IEA electronic annotation; IGI genetic interaction; IMP mutant phenotype

Genes annotated directly (5):
- PVA12 (plant VAP homolog 12): involved in, IDA PMID:19207211
- AT5G10370 (helicase domain-containing protein / IBR domain-containing protein / zinc finger protein-like protein): involved in, IGI with AT1G20110 PMID:37647529
- UBC19 (ubiquitin-conjugating enzyme19): involved in, IMP PMID:34405771
- AT4G24550 (Clathrin adaptor complexes medium subunit family protein): involved in, IBA
- CPFTSY (signal recognition particle receptor protein, chloroplast (FTSY)): involved in, IBA

Genes annotated directly: involved in, IEA (7):
AGY1, AT3G48570, AT4G24920, AT4G38490, AT5G50460, SECA2, SECE1

Further genes annotated to more specific terms (129):
- TIC55-II (translocon at the inner envelope membrane of chloroplasts 55-II)
- VSR1 (vacuolar sorting receptor homolog 1)
- AT3G05230 (Signal peptidase subunit)
- AT3G60800 (DHHC-type zinc finger family protein)
- PEX14 (peroxin 14)
- CIA2 (chloroplast import apparatus 2)
- AKR2 (ankyrin repeat-containing protein 2)
- AT2G40990 (DHHC-type zinc finger family protein)
- SETH5 (transducin family protein / WD-40 repeat family protein)
- CLPC1 (CLPC homologue 1)
- TOC75-III (translocon at the outer envelope membrane of chloroplasts 75-III)
- AT5G50020 (DHHC-type zinc finger family protein)
- AT3G51390 (DHHC-type zinc finger family protein)
- CHX17 (cation/H+ exchanger 17)
- AT3G49100 (Signal recognition particle, SRP9/SRP14 subunit)
- PEX19-2 (peroxin 19-2)
- AKR2B (ankyrin repeat-containing 2B)
- cpHsc70-1 (chloroplast heat shock protein 70-1)
- RGTB1 (RAB geranylgeranyl transferase beta subunit 1)
- VSR6 (VACUOLAR SORTING RECEPTOR 6)
- VPS41 (vacuolar protein sorting 41)
- SCY1 (SECY homolog 1)
- BAG4 (BCL-2-associated athanogene 4)
- VSR3 (vacuolar sorting receptor 3)
- TOC159 (translocon at the outer envelope membrane of chloroplasts 159)
- TOC34 (translocon at the outer envelope membrane of chloroplasts 34)
- SGR4 (Vesicle transport v-SNARE family protein)
- CHX20 (cation/H+ exchanger 20)
- GRV2 (DNAJ heat shock N-terminal domain-containing protein)
- AT2G33640 (DHHC-type zinc finger family protein)
- SYP21 (syntaxin of plants 21)
- LON2 (lon protease 2)
- VPS37-1 (Modifier of rudimentary (Mod(r)) protein)
- SYTA (synaptotagmin A)
- ATHSRP54A (signal recognition particle 54 kDa subunit)
- VAMP727 (vesicle-associated membrane protein 727)
- MAG2 (RINT-1 / TIP-1 family)
- NACA5 (nascent polypeptide-associated complex subunit alpha-like protein 5)
- AT1G67650 (SRP72 RNA-binding domain-containing protein)
- AT3G04970 (DHHC-type zinc finger family protein)
- AT4G32250 (Protein kinase superfamily protein)
- AT1G48900 (Signal recognition particle, SRP54 subunit protein)
- AT2G28390 (SAND family protein)
- Toc90 (Avirulence induced gene (AIG1) family protein)
- AT2G43640 (Signal recognition particle, SRP9/SRP14 subunit)
- AT5G05670 (signal recognition particle binding protein)
- SEC61 BETA (Preprotein translocase Sec, Sec61-beta subunit protein)
- AT3G12390 (Nascent polypeptide-associated complex (NAC), alpha subunit family protein)
- AT5G24650 (Mitochondrial import inner membrane translocase subunit Tim17/Tim22/Tim23 family protein)
- ATI2 (mesoderm induction early response protein)
- AT4G10480 (Nascent polypeptide-associated complex (NAC), alpha subunit family protein)
- AT5G61970 (signal recognition particle-related / SRP-like protein)
- AT5G66970 (P-loop containing nucleoside triphosphate hydrolases superfamily protein)
- AT1G67680 (SRP72 RNA-binding domain-containing protein)
- AT5G55510 (Mitochondrial import inner membrane translocase subunit Tim17/Tim22/Tim23 family protein)
- AT5G18525 (protein serine/threonine kinase)
- SYP122 (syntaxin of plants 122)
- SYP121 (syntaxin of plants 121)
- AT4G35870 (early-responsive to dehydration stress protein (ERD4))
- AT1G48160 (signal recognition particle 19 kDa protein, putative / SRP19)
- VSR2 (VACUOLAR SORTING RECEPTOR 2)
- AT5G05070 (DHHC-type zinc finger family protein)
- XYLT (beta-1,2-xylosyltransferase)
- AT3G09320 (DHHC-type zinc finger family protein)
- AT1G78720 (SecY protein transport family protein)
- TFL1 (PEBP (phosphatidylethanolamine-binding protein) family protein)
- AT3G56920 (DHHC-type zinc finger family protein)
- AT3G60540 (Preprotein translocase Sec, Sec61-beta subunit protein)
- TOC132 (multimeric translocon complex in the outer envelope membrane 132)
- TOC33 (translocon at the outer envelope membrane of chloroplasts 33)
- AT4G04200 (Microsomal signal peptidase 25 kDa subunit (SPC25))
- AT4G01730 (DHHC-type zinc finger family protein)
- ATERDJ2B (DnaJ / Sec63 Brl domains-containing protein)
- REP (Rab escort protein)
- AT5G49500 (Signal recognition particle, SRP54 subunit protein)
- NACA3 (nascent polypeptide-associated complex subunit alpha-like protein 3)
- NACA2 (nascent polypeptide-associated complex subunit alpha-like protein 2)
- VTI1B (Vesicle transport v-SNARE family protein)
- AT5G27430 (Signal peptidase subunit)
- VSR5 (VACUOLAR SORTING RECEPTOR 5)
- AT4G22750 (DHHC-type zinc finger protein)
- AT3G20920 (translocation protein-like protein)
- AT2G34250 (SecY protein transport family protein)
- AT1G69420 (DHHC-type zinc finger family protein)
- AT5G11710 (ENTH/VHS family protein)
- AT5G41060 (DHHC-type zinc finger family protein)
- VPS15 (protein kinase family protein / WD-40 repeat family protein)
- AT4G15080 (DHHC-type zinc finger family protein)
- ATI1 (mesoderm induction early response protein)
- SRC2 (soybean gene regulated by cold-2)
- TPR8 (Tetratricopeptide repeat (TPR)-like superfamily protein)
- MIA40 (Cox19-like CHCH family protein)
- ATG6 (AUTOPHAGY 6)
- AT4G26670 (Mitochondrial import inner membrane translocase subunit Tim17/Tim22/Tim23 family protein)
- AT3G18620 (DHHC-type zinc finger family protein)
- VSR4 (vacuolar sorting receptor 4)
- AT2G22425 (Microsomal signal peptidase 12 kDa subunit (SPC12))
- AT3G56930 (DHHC-type zinc finger family protein)
- SCY2 (SecY protein transport family protein)
- AT4G00840 (DHHC-type zinc finger family protein)
- SYP71 (syntaxin of plants 71)
- AT5G60460 (Preprotein translocase Sec, Sec61-beta subunit protein)
- AT4G15810 (P-loop containing nucleoside triphosphate hydrolases superfamily protein)
- MAG1 (Calcineurin-like metallo-phosphoesterase superfamily protein)
- AT2G18770 (P-loop containing nucleoside triphosphate hydrolases superfamily protein)
- AT4G30600 (signal recognition particle receptor alpha subunit family protein)
- AT3G26935 (DHHC-type zinc finger family protein)
- AT2G36680 (Modifier of rudimentary (Mod(r)) protein)
- AT3G22180 (DHHC-type zinc finger family protein)
- VSR7 (VACUOLAR SORTING RECEPTOR 7)
- cpHsc70-2 (chloroplast heat shock protein 70-2)
- delta-ADR (delta-adaptin)
- TOC75-IV (Outer membrane OMP85 family protein)
- AT5G04270 (DHHC-type zinc finger family protein)
- NBR1 (ubiquitin-associated (UBA)/TS-N domain-containing protein / octicosapeptide/Phox/Bemp1 (PB1) domain-containing protein)
- AT3G49560 (Mitochondrial import inner membrane translocase subunit Tim17/Tim22/Tim23 family protein)
- PEX5 (peroxin 5)
- TOC120 (translocon outer complex protein 120)
- AT3G48760 (DHHC-type zinc finger family protein)
- PEX7 (peroxin 7)
- AT1G15405 (ncRNA)
- SNX1 (sorting nexin 1)
- AT2G32760 (UV radiation resistance-associated protein)
- ATERDJ2A (DnaJ / Sec63 Brl domains-containing protein)
- TNO1 (TGN-related, localized SYP41 interacting protein)
- CPSRP54 (chloroplast signal recognition particle 54 kDa subunit)
- AT2G39960 (Microsomal signal peptidase 25 kDa subunit (SPC25))
- AT4G24630 (DHHC-type zinc finger family protein)
- RGTB2 (RAB geranylgeranyl transferase beta subunit 2)
